Organism: Homo sapiens
Source: ChEA3 tissue library, cervix
Content: genes co-expressed with the factor in samples of this tissue

Co-expressed genes (300):
MRPL42P6, GYPC, ADAMTS7, HSPB2, ZNF454, SPON2, TGFB2, GNG8, DCAF12L2, RP11-578F21.10, GOLGA6L6, HOXD13, GTF2A1L, AMOT, HMGN1P13, NDN, FAM162B, EMILIN1, RP11-1180F24.1, CALHM2, DDR2, MAGED4, C14orf132, TMEM132D, PAMR1,
UBE2D3P3, CTD-3018O17.5, KCNK2, ASAP3, METTL24, TMEFF1, POMC, C1QTNF5, PCDHGA12, THY1, MAP1A, SNX9, RSPO1, PGM5P4, NPR2, TMEM204, MTCL3, TP53I3, HSD17B14, MAGED4B, SERP2, CTHRC1, CYBRD1, EFEMP2, LRIG1,
MXRA8, LOXL1, CLIP3, ABCA6, RBMXP4, NR0B1, MMP2, RNF144A, GSC, FBLN1, HEPH, JAM3, APBB1, AXIN2, MFAP4, NUDT16, STON1, CTSK, PKD2, DOK5, TMEM35A, FAP, PTGFR, PCDHGB7, FNDC4,
GTF2IP4, CPXM1, LRCH2, NDUFA5P4, ADAM33, LRRN4CL, PDE5A, NEFM, PURG, CYS1, AR, CDO1, RP11-798K23.5, MGP, ALDH1A1, HSPB6, SGIP1, EVX2, LOC100421166, OLFML3, ISLR, PROS1, RP11-703I16.3, TCEAL7, LUM,
PLPP4, MAP1B, GPNMB, DCN, BRINP1, PARVA, SPHKAP, RND3, HYDIN2, VAT1L, H2BW2, RP11-137N23.1, COL14A1, RET, MAN1A1, B3GALNT2P1, HOXD12, LRRN1, ANGPTL2, PCDHA3, MDK, KCND2, CNRIP1, RP11-312P21.2, CTSO,
PTGDR, TRAK2, DIXDC1, TEK, EDA2R, ETV1, GSTA4, ABCA9, AEBP1, AKAP19, CD248, LL0XNC01-240C2.1, MFGE8, LRRC17, COL24A1, WNT2, PCDHA6, CEMIP, PTN, TCEAL2, SOX4, PDGFD, MVB12B, SOBP, RP11-517P14.7,
ALDH1A2, WT1, RFX8, SELENOP, EVA1B, CNTNAP3P1, BMERB1, LRFN5, PCDHB3, ADAM23, SFRP1, C1S, RP11-440D17.5, RXFP1, FAM90A11, THBS2, KIF3C, PKIG, KIDINS220, FAM171A1, KANK2, BCL2L10, CDH11, WBP1L, TMSB15A,
PDZRN3, GSN, PBXIP1, PNMA8B, MAGEL2, ACSS3, HMCN1, PCDHGA3, CORO2B, DRAM1, PCDHA7, F2R, COL6A2, MAP6, FIBIN, COL6A3, RAB9B, ZNF502, PCDHB5, FYCO1, SERPING1, XG, TMEM150C, ST8SIA2, COL12A1,
TENM4, MAGED1, SAMD14, TWIST1, PNMA6A, GPRASP2, TPST1, SLC40A1, LTBP2, SALL1, KIAA1755, NR2F2, PRRX1, SH3PXD2B, TMEM252, GRIA3, STMN2, CLDN23, RBM24, DPP4, TIMP2, RP11-974F13.1, PCDHGB4, TMEM200A, GPR6,
COL6A1, CCDC178, KLHDC8B, PRXL2A, COL1A2, PLAAT5, C1R, DIRC1, SERPINF1, CLIP2, SNAP91, MAGEH1, EPS8, U82695.9, SPOCK1, COL21A1, CDH13, ADCY8, TMOD1, HFM1, NLGN1, SLC26A10P, PDGFRA, GNA14, PCDHB7,
FGF20, ANPEP, DPYSL4, GJA1, PCDHGA4, DPYSL3, KCNA6, FAM131B, SLC2A10, RP5-981L23.2, FMOD, CALD1, GPRC5B, TMEM215, APPL2, MOXD1, BGN, SNX30, TRIM2, SNCAIP, RHOJ, ACOT1, ASTN1, IL17RD, PRSS35,
GNG11, OLFML2A, CTTNBP2, MITF, FGF7, SULF1, ARMCX3, HS3ST5, RP13-565O16.2, NFATC4, RPSAP70, ANK2, HPSE2, FAM90A20, CH17-472G23.1, ZEB1, RCAN2, TBC1D3E, SERPINE2, RASL12, ZCCHC24, AC026369.1, NAP1L3, SMARCA1, MAPK10

Transcription factor: NKX2-3 (NK2 homeobox 3)
